Organism: Drosophila melanogaster
Source: FlyEnrichr library GO Molecular Function 2018
Set type: genes annotated to a Gene Ontology molecular function

Genes (56):
- Atpalpha (Na pump alpha subunit)
- Calx (Na/Ca-exchange protein)
- CG1090 (uncharacterized protein)
- CG11703 (uncharacterized protein)
- CG12061 (uncharacterized protein)
- CG17167 (uncharacterized protein)
- CG33310 (uncharacterized protein)
- CG5250 (uncharacterized protein)
- Ir76b (Ionotropic receptor 76b)
- JYalpha (JYalpha)
- Letm1 (Leucine zipper and EF-hand containing transmembrane protein 1)
- Nach (nach)
- Ncc69 (sodium chloride cotransporter 69)
- Nckx30C (Nckx30C)
- Ndae1 (Na[+]-driven anion exchanger 1)
- Nha1 (Na[+]/H[+] hydrogen antiporter 1)
- Nha2 (Na[+]/H[+] hydrogen antiporter 2)
- Nhe1 (Na[+]/H[+] hydrogen exchanger 1)
- Nhe2 (Na[+]/H[+] hydrogen exchanger 2)
- Nhe3 (Na[+]/H[+] hydrogen exchanger 3)
- NKCC (sodium potassium chloride cotransporter)
- nrv1 (nervana 1)
- nrv2 (nervana 2)
- nrv3 (nervana 3)
- para (paralytic)
- ppk (pickpocket)
- ppk10 (pickpocket 10)
- ppk11 (pickpocket 11)
- ppk12 (pickpocket 12)
- ppk13 (pickpocket 13)
- ppk14 (pickpocket 14)
- ppk15 (pickpocket 15)
- ppk16 (pickpocket 16)
- ppk17 (pickpocket 17)
- ppk18 (pickpocket 18)
- ppk19 (pickpocket 19)
- ppk20 (pickpocket 20)
- ppk21 (pickpocket 21)
- ppk22 (pickpocket 22)
- ppk23 (pickpocket 23)
- ppk24 (pickpocket 24)
- ppk25 (pickpocket 25)
- ppk26 (pickpocket 26)
- ppk27 (pickpocket 27)
- ppk28 (pickpocket 28)
- ppk29 (pickpocket 29)
- ppk3 (pickpocket 3)
- ppk30 (pickpocket 30)
- ppk31 (pickpocket 31)
- ppk5 (pickpocket 5)
- ppk6 (pickpocket 6)
- ppk7 (pickpocket 7)
- ppk8 (pickpocket 8)
- ppk9 (pickpocket 9)
- rpk (ripped pocket)
- zyd (zydeco)

Gene list: sodium ion transmembrane transporter activity (GO:0015081)
